Organism: Homo sapiens
Source: Probes & Drugs

Targets (6):
- AXL (AXL receptor tyrosine kinase): inhibitor; biochemical pActivity 8.74; cellular pActivity 7.16
- CYP2C19 (cytochrome P450 family 2 subfamily C member 19): biochemical pActivity 4.77
- CYP2C8 (cytochrome P450 family 2 subfamily C member 8): biochemical pActivity 4.77
- CYP2C9 (cytochrome P450 family 2 subfamily C member 9): biochemical pActivity 4.04
- CYP2D6 (cytochrome P450 family 2 subfamily D member 6 (gene/pseudogene)): biochemical pActivity 4.96
- CYP3A4 (cytochrome P450 family 3 subfamily A member 4): biochemical pActivity 5.01

Compound: ligritinib
